microRNA set: establishment of Sertoli cell barrier (GO:0097368)
Species: Mus musculus
Database: miEAA, GO Annotations indirect mature

microRNAs (25):
- mmu-let-7b-5p
- mmu-miR-106a-5p
- mmu-miR-124-3p
- mmu-miR-149-5p
- mmu-miR-155-5p
- mmu-miR-15a-5p
- mmu-miR-19b-3p
- mmu-miR-20b-5p
- mmu-miR-24-3p
- mmu-miR-290a-3p
- mmu-miR-30e-5p
- mmu-miR-3108-5p
- mmu-miR-340-5p
- mmu-miR-3470a
- mmu-miR-34b-5p
- mmu-miR-3572-3p
- mmu-miR-377-3p
- mmu-miR-434-3p
- mmu-miR-466f-3p
- mmu-miR-466l-3p
- mmu-miR-467f
- mmu-miR-664-3p
- mmu-miR-669f-3p
- mmu-miR-758-3p
- mmu-miR-9-5p
